Organism: Homo sapiens
Source: Probes & Drugs

Targets (69):
- NTRK1 (neurotrophic receptor tyrosine kinase 1): biochemical pActivity 5.9
- ERBB2 (erb-b2 receptor tyrosine kinase 2): biochemical pActivity 7.9
- MINK1 (misshapen like kinase 1): biochemical pActivity 5.6
- CSF1R (colony stimulating factor 1 receptor): biochemical pActivity 7.8
- FER (FER tyrosine kinase): biochemical pActivity 6.7
- STK3 (serine/threonine kinase 3): biochemical pActivity 6.6
- AKT3 (AKT serine/threonine kinase 3): biochemical pActivity 5.1
- PRKCD (protein kinase C delta): biochemical pActivity 5.8
- PIM1 (Pim-1 proto-oncogene, serine/threonine kinase): biochemical pActivity 5.2
- IRAK4 (interleukin 1 receptor associated kinase 4): biochemical pActivity 6.2
- MARK2 (microtubule affinity regulating kinase 2): biochemical pActivity 6.6
- MARK3 (microtubule affinity regulating kinase 3): biochemical pActivity 6.3
- PHKG2 (phosphorylase kinase catalytic subunit gamma 2): biochemical pActivity 5.4
- CDC42BPA (CDC42 binding protein kinase alpha): biochemical pActivity 5.8
- EGFR (epidermal growth factor receptor): biochemical pActivity 7.5
- AKT2 (AKT serine/threonine kinase 2): biochemical pActivity 5.5
- SRC (SRC proto-oncogene, non-receptor tyrosine kinase): biochemical pActivity 7.38
- CAMK2B (calcium/calmodulin dependent protein kinase II beta): biochemical pActivity 5.4
- PTK6 (protein tyrosine kinase 6): biochemical pActivity 8.5
- PLK4 (polo like kinase 4): biochemical pActivity 5.5
- NEK2 (NIMA related kinase 2): biochemical pActivity 5.8
- MAP4K2 (mitogen-activated protein kinase kinase kinase kinase 2): biochemical pActivity 5.5
- AXL (AXL receptor tyrosine kinase): biochemical pActivity 6.9
- KIT (KIT proto-oncogene, receptor tyrosine kinase): biochemical pActivity 7.8
- LCK (LCK proto-oncogene, Src family tyrosine kinase): biochemical pActivity 7.82
- AURKB (aurora kinase B): biochemical pActivity 6.4
- ITK (IL2 inducible T cell kinase): biochemical pActivity 7.6
- CSNK1D (casein kinase 1 delta): biochemical pActivity 7.6
- MKNK2 (MAPK interacting serine/threonine kinase 2): biochemical pActivity 5.6
- NTRK3 (neurotrophic receptor tyrosine kinase 3): biochemical pActivity 6.5
- ABL1 (ABL proto-oncogene 1, non-receptor tyrosine kinase): biochemical pActivity 8.4
- ALK (ALK receptor tyrosine kinase): biochemical pActivity 6.7
- BTK (Bruton tyrosine kinase): biochemical pActivity 9.1
- MAP4K5 (mitogen-activated protein kinase kinase kinase kinase 5): biochemical pActivity 7.2
- FLT1 (fms related receptor tyrosine kinase 1): biochemical pActivity 7.5
- MAPK12 (mitogen-activated protein kinase 12): biochemical pActivity 5.5
- HCK (HCK proto-oncogene, Src family tyrosine kinase): biochemical pActivity 8.48
- BRSK1 (BR serine/threonine kinase 1): biochemical pActivity 5.5
- FGFR1 (fibroblast growth factor receptor 1): biochemical pActivity 8.0
- PRKD2 (protein kinase D2): biochemical pActivity 7.1
- SLK (STE20 like kinase): biochemical pActivity 5.4
- CSNK1A1 (casein kinase 1 alpha 1): biochemical pActivity 5.8
- ROS1 (ROS proto-oncogene 1, receptor tyrosine kinase): biochemical pActivity 6.0
- FLT4 (fms related receptor tyrosine kinase 4): biochemical pActivity 7.5
- TEK (TEK receptor tyrosine kinase): biochemical pActivity 6.6
- FGFR3 (fibroblast growth factor receptor 3): biochemical pActivity 7.6
- ROCK1 (Rho associated coiled-coil containing protein kinase 1): biochemical pActivity 5.2
- CAMK1 (calcium/calmodulin dependent protein kinase I): biochemical pActivity 5.5
- RET (ret proto-oncogene): biochemical pActivity 8.1
- KDR (kinase insert domain receptor): biochemical pActivity 7.5
- PAK1 (p21 (RAC1) activated kinase 1): biochemical pActivity 6.5
- NTRK2 (neurotrophic receptor tyrosine kinase 2): biochemical pActivity 5.7
- PAK4 (p21 (RAC1) activated kinase 4): biochemical pActivity 6.7
- FLT3 (fms related receptor tyrosine kinase 3): biochemical pActivity 8.8
- TAOK1 (TAO kinase 1): biochemical pActivity 5.2
- CAMK2G (calcium/calmodulin dependent protein kinase II gamma): biochemical pActivity 5.4
- CHEK2 (checkpoint kinase 2): biochemical pActivity 7.2
- PRKD3 (protein kinase D3): biochemical pActivity 6.7
- CAMK2D (calcium/calmodulin dependent protein kinase II delta): biochemical pActivity 5.6
- MAP3K20 (mitogen-activated protein kinase kinase kinase 20): biochemical pActivity 5.8
- ERBB4 (erb-b2 receptor tyrosine kinase 4): biochemical pActivity 8.1
- PDPK1 (3-phosphoinositide dependent protein kinase 1): biochemical pActivity 5.7
- MELK (maternal embryonic leucine zipper kinase): biochemical pActivity 6.4
- LIMK1 (LIM domain kinase 1): biochemical pActivity 6.3
- DCLK1 (doublecortin like kinase 1): biochemical pActivity 5.4
- SRMS (src-related kinase lacking C-terminal regulatory tyrosine and N-terminal myristylation sites): biochemical pActivity 8.2
- MAP4K4 (mitogen-activated protein kinase kinase kinase kinase 4): biochemical pActivity 6.6
- INSR (insulin receptor): biochemical pActivity 6.6
- RPS6KB1 (ribosomal protein S6 kinase B1): biochemical pActivity 6.1

Compound: GS-9005
